# PAPD7

Organism: Homo sapiens
Source: Harmonizome dataset Pathway Commons Protein-Protein Interactions
Set type: interacting protein
Association: protein-protein associations from low-throughput or high-throughput protein-protein interaction data
Measurement: association by data aggregation

PAP associated domain containing 7. The protein encoded by this gene is a DNA polymerase that is likely involved in DNA repair. In addition, the encoded protein may be required for sister chromatid adhesion. Alternatively spliced transcript variants that encode different isoforms have been described. [provided by RefSeq, Jan 2010] (NCBI Entrez Gene Database, 11044)

Genes (121):
ADGRV1, AIMP2, APC, ARHGEF17, ARHGEF2, AXIN1, BACH1, BANF1, BBS9, CAMSAP2, CAMSAP3, CCDC77, CCNT1, CDC14A, CDC42EP1, CDK17, CELF1, CELF2, CLASP2, CROCC, CSNK1A1, CSNK1D, CSNK1E, CTNNA1, CTNNB1,
DIAPH3, DYNLL2, EIF4G2, ELAVL1, ENKD1, ERI2, FAM110B, FLII, FRG1, FYTTD1, GIPC1, GRIA4, GSK3B, H1-4, HERC1, HIRA, HLTF, HMMR, HNF4A, HNRNPF, HNRNPH1, HNRNPUL1, HSD17B4, HSP90AA1, HSPA1B,
HSPB1, IQCB1, IQGAP3, KLHL40, LAGE3, LARS1, LRRFIP2, MAGOH, MAP2, MATR3, MSH6, MYBBP1A, MYH2, NARF, NOL8, NRF1, OGT, ONECUT1, OTUD4, PCM1, PCMTD2, PDCD7, PHF5A, PIMREG, PLEC,
PPIH, PRPF3, PTBP1, PTBP2, PTBP3, PUF60, PUM1, RALY, RB1CC1, RBM14, RBM4, RBMS1, RNPC3, RRP36, SACK1D, SACK1H, SACS, SCN3A, SETX, SF3A1, SF3B1, SF3B2, SNRNP48, SRRM1, STIP1,
SUGP2, SUPT16H, TAF15, TARDBP, TCF20, TEX15, TMEM33, TMTC2, TRIM21, TRIM33, UNC45A, UPF1, VIPAS39, VPS33B, XIRP1, XPC, XRCC5, XRCC6, YWHAH, ZCCHC7, ZMAT5

Link: http://www.ncbi.nlm.nih.gov/gene/11044
